endoplasmic reticulum to Golgi vesicle-mediated transport
Rattus norvegicus, Gene Ontology annotations

The directed movement of substances from the endoplasmic reticulum (ER) to the Golgi, mediated by COP II vesicles. Small COP II coated vesicles form from the ER and then fuse directly with the cis-Golgi. Larger structures are transported along microtubules to the cis-Golgi.

Identifier: GO:0006888
Synonyms: anterograde (ER to Golgi) transport; anterograde transport, endoplasmic reticulum to Golgi; anterograde transport, ER to Golgi; anterograde vesicle-mediated transport, endoplasmic reticulum to Golgi; anterograde vesicle-mediated transport, ER to Golgi; endoplasmic reticulum to Golgi transport
Parent terms: is a intracellular transport; is a Golgi vesicle transport
Child terms with annotated genes: COPII-coated vesicle budding (28)
Aspect: biological process
Evidence codes: IBA biological aspect of ancestor; IDA direct assay; IEA electronic annotation; IMP mutant phenotype; ISO sequence orthology; ISS sequence or structural similarity; TAS traceable author statement

Genes annotated directly (34):
- Acbd3 (acyl-CoA binding domain containing 3): involved in, IBA; ISO
- Bcap29 (B-cell receptor-associated protein 29): acts upstream of or within, ISO | involved in, IEA
- Bcap31 (B-cell receptor-associated protein 31): acts upstream of or within, ISO | involved in, IEA
- Bet1 (Bet1 golgi vesicular membrane trafficking protein): acts upstream of or within, IDA PMID:15728249 | involved in, IDA PMID:16735505; IBA; ISO
- Cnih4 (cornichon family member 4): involved in, IBA; IEA; ISO
- Erp29 (endoplasmic reticulum protein 29): involved in, IMP PMID:11884402
- Golga2 (golgin A2): involved in, IDA PMID:10679020; IDA PMID:11035033; ISO
- Gosr1 (golgi SNAP receptor complex member 1): acts upstream of or within, IDA PMID:15728249 | involved in, IDA PMID:8638159; IEA
- Htt (huntingtin): acts upstream of or within, ISO
- Lman1 (lectin, mannose-binding, 1): involved in, TAS PMID:12517452; IBA; ISO
- Lmf1 (lipase maturation factor 1): acts upstream of or within, ISO
- Mia2 (MIA SH3 domain ER export factor 2): involved in, IBA; ISO
- Mppe1 (metallophosphoesterase 1): involved in, IEA; ISS
- Preb (prolactin regulatory element binding): involved in, IDA PMID:11422940; ISS; IBA; ISO
- Rab1a (RAB1A, member RAS oncogene family): acts upstream of or within, IDA PMID:15728249 | involved in, ISO
- Sar1b (secretion associated, Ras related GTPase 1B): involved in, ISS; IBA; IEA; ISO
- Scfd1 (sec1 family domain containing 1): involved in, TAS PMID:8663406; IBA
- Sec13 (SEC13, nuclear pore and COPII component): acts upstream of or within, IDA PMID:15728249 | involved in, ISS; IEA; ISO
- Sec16a (SEC16 homolog A, endoplasmic reticulum export factor): involved in, IBA; IEA; ISO
- Sec16b (SEC16 homolog B, endoplasmic reticulum export factor): involved in, ISS; IBA; IEA; ISO
- Sec22a (SEC22 homolog A, vesicle trafficking protein): involved in, IDA PMID:8621431; IEA; IBA
- Steep1 (STING1 ER exit protein 1): involved in, IBA; ISO
- Stx5 (syntaxin 5): involved in, IDA PMID:16735505; IBA
- Tg (thyroglobulin): involved in, IMP PMID:11884402
- Trappc3 (trafficking protein particle complex subunit 3): acts upstream of or within, ISO | involved in, IBA
- Trappc4 (trafficking protein particle complex subunit 4): involved in, ISS; IBA; ISO
- Uso1 (USO1 vesicle transport factor): involved in, IMP PMID:10679020; IBA
- Vamp7 (vesicle-associated membrane protein 7): involved in, IDA PMID:16495485; IDA PMID:16735505
- Vcp (valosin-containing protein): involved in, IMP PMID:7806566
- Vti1a (vesicle transport through interaction with t-SNAREs 1A): involved in, IDA PMID:16735505
- Whamm (WASP homolog associated with actin, golgi membranes and microtubules): involved in, IBA; IEA; ISO
- Yif1b (Yip1 interacting factor homolog B, membrane trafficking protein): involved in, IEA; ISS; IBA; ISO
- Ykt6 (YKT6 vesicular SNARE protein): involved in, IEA; ISO; ISS PMID:9211930
- Zw10 (zw10 kinetochore protein): involved in, ISS; IBA; IEA; ISO

Genes annotated directly: involved in, ISO (11):
- Rangrf (RAN guanine nucleotide release factor)
- Hyou1 (hypoxia up-regulated 1)
- Vapa (VAMP associated protein A)
- Mia3 (MIA SH3 domain ER export factor 3)
- Creb3l2 (cAMP responsive element binding protein 3-like 2)
- Tbc1d20 (TBC1 domain family, member 20)
- Rab1b (RAB1B, member RAS oncogene family)
- Cog3 (component of oligomeric golgi complex 3)
- Trappc11 (trafficking protein particle complex subunit 11)
- Nrbp1 (nuclear receptor binding protein 1)
- Surf4 (surfeit 4)

Genes annotated directly: involved in, IBA (20):
- Arcn1 (archain 1 coat protein complex I subunit delta)
- Copb1 (coat protein complex I subunit beta 1)
- Ier3ip1 (immediate early response 3 interacting protein 1)
- Lman1l (lectin, mannose-binding, 1 like)
- Lman2 (lectin, mannose-binding 2)
- Lman2l (lectin, mannose-binding 2-like)
- Rabggta (Rab geranylgeranyltransferase subunit alpha)
- Tmed1 (transmembrane p24 trafficking protein 1)
- Tmed10 (transmembrane p24 trafficking protein 10)
- Tmed11 (transmembrane emp24 protein transport domain containing 11)
- Tmed2 (transmembrane p24 trafficking protein 2)
- Tmed3 (transmembrane p24 trafficking protein 3)
- Tmed4 (transmembrane p24 trafficking protein 4)
- Tmed5 (transmembrane p24 trafficking protein 5)
- Tmed6 (transmembrane p24 trafficking protein 6)
- Tmed7 (transmembrane p24 trafficking protein 7)
- Tmed9 (transmembrane p24 trafficking protein 9)
- Trappc1 (trafficking protein particle complex subunit 1)
- Trappc3l (trafficking protein particle complex subunit 3L)
- Trappc6b (trafficking protein particle complex subunit 6B)

Genes annotated directly: involved in, IEA (15):
- Sec23a (SEC23 A, COPII component)
- Sec31b (SEC31 homolog B, COPII component)
- Trappc2 (trafficking protein particle complex subunit 2)
- Cope (coat protein complex I subunit epsilon)
- Sec22c (SEC22 homolog C, vesicle trafficking protein)
- Copa (coat protein complex I subunit alpha)
- Yipf6 (Yip1 domain family, member 6)
- Sec23b (SEC23 B, COPII component)
- Golt1a (golgi transport 1A)
- Yipf4l1 (Yip1 domain family, member 4 like 1)
- Sec31a (SEC31 homolog A, COPII component)
- Trappc2b (trafficking protein particle complex 2B)
- Ergic1 (endoplasmic reticulum-golgi intermediate compartment 1)
- Trappc2l (trafficking protein particle complex subunit 2L)
- Golt1b (golgi transport 1B)

Genes annotated directly: involved in, IEA; IBA (6):
Sec22b Tex261 Yif1a Yipf4 Yipf5 Yipf7

Genes annotated directly: involved in, IEA; ISO (12):
Sec24d, Gltp, Trappc12, Ergic3, Tfg, Vapb, Ergic2, Sec24a, Ank1, Sar1a, Sec24b, Sec24c

Genes annotated directly: involved in, ISS; IEA; ISO (4):
Spast, Stx17, Pdcd6, Cul3

Genes annotated directly: involved in, ISS; ISO (4):
Cd81, Klhl12, Pef1, Rab43

Shown not to apply (5):
- Gosr2 (golgi SNAP receptor complex member 2): involved in, ISO
- Atl3 (atlastin GTPase 3): involved in, ISO
- Atl2 (atlastin GTPase 2): involved in, ISO
- Rab29 (RAB29, member RAS oncogene family): involved in, ISO
- Rab2a (RAB2A, member RAS oncogene family): involved in, ISO

Further genes annotated to more specific terms (4):
Cideb Lrrk2 Mapk15 Scap
